# mismatch repair cancer syndrome 1

Organism: Homo sapiens
Source: GenCC gene-disease validity submissions

Genes (4):
- MLH1 (mutL homolog 1): definitive (autosomal recessive, Ambry Genetics); definitive (autosomal recessive, ClinGen) PMID:9500552 PMID:9927033; strong (autosomal recessive, Labcorp Genetics (formerly Invitae)) PMID:15713769 PMID:24362816; supportive (autosomal recessive, Orphanet) PMID:20442441; 1 more
- MSH6 (mutS homolog 6): definitive (autosomal recessive, ClinGen) PMID:9390556 PMID:9927034; supportive (autosomal recessive, Orphanet) PMID:20442441 PMID:23483711
- PMS2 (PMS1 homolog 2, mismatch repair system component): definitive (autosomal recessive, ClinGen) PMID:9500552 PMID:9927034; supportive (autosomal recessive, Orphanet) PMID:20442441 PMID:23483711
- MSH2 (mutS homolog 2): definitive (autosomal recessive, ClinGen) PMID:7550317 PMID:9927034; supportive (autosomal recessive, Orphanet) PMID:20442441 PMID:23483711

Identifier: MONDO:0010159
